Organism: Homo sapiens
Source: MSigDB 2026.2.Hs, GO molecular function

Members (21):
TAS2R1 TAS2R10 TAS2R13 TAS2R14 TAS2R16 TAS2R2 TAS2R20 TAS2R3 TAS2R30 TAS2R31 TAS2R38 TAS2R39 TAS2R4 TAS2R40 TAS2R43 TAS2R46 TAS2R5 TAS2R50 TAS2R7 TAS2R8 TAS2R9

Gene set: GOMF_BITTER_TASTE_RECEPTOR_ACTIVITY
bitter taste receptor activity
Exact source: GO:0033038
